Organism: Homo sapiens
Source: GenCC gene-disease validity submissions

Genes (1):
- IFNGR1 (interferon gamma receptor 1): supportive (autosomal recessive, Orphanet)

Disease: autosomal recessive Mendelian susceptibility to mycobacterial diseases due to partial IFNgammaR1 deficiency
Identifier: MONDO:0017901
